microRNA: mmu-miR-208b-3p
Species: Mus musculus
Database: DIANA-TarBase v9

Targets supported by HITS-CLIP (88):
- Phf21a (PHD finger protein 21A)
- Ptprg (protein tyrosine phosphatase receptor type G)
- Stard13 (StAR related lipid transfer domain containing 13)
- Ddx3x (DEAD box helicase 3, X-linked)
- Ttn (titin)
- Zfr (zinc finger RNA binding protein)
- Slc35d2 (solute carrier family 35, member D2)
- Mex3c (mex3 RNA binding family member C)
- Arid4b (AT-rich interaction domain 4B)
- Dmrt2 (doublesex and mab-3 related transcription factor 2)
- Dclk1 (doublecortin-like kinase 1)
- Znrf3 (zinc and ring finger 3)
- Zeb1 (zinc finger E-box binding homeobox 1)
- Sox4 (SRY (sex determining region Y)-box 4)
- Nbn (nibrin)
- Prpf4b (pre-mRNA processing factor 4B)
- Pcnx1 (pecanex 1)
- Bltp1 (bridge-like lipid transfer protein family member 1)
- Rmdn1 (regulator of microtubule dynamics 1)
- Ubr2 (ubiquitin protein ligase E3 component n-recognin 2)
- Ccnt2 (cyclin T2)
- Pdk4 (pyruvate dehydrogenase kinase, isoenzyme 4)
- Htt (huntingtin)
- Cdh11 (cadherin 11)
- Txnl1 (thioredoxin-like 1)
- Aopep (aminopeptidase O)
- Zer1 (zyg-11 related, cell cycle regulator)
- Rnf126 (ring finger protein 126)
- Ubr5 (ubiquitin protein ligase E3 component n-recognin 5)
- Gnaq (guanine nucleotide binding protein, alpha q polypeptide)
- Tcf4 (transcription factor 4)
- Tet2 (tet methylcytosine dioxygenase 2)
- Cog3 (component of oligomeric golgi complex 3)
- Reep1 (receptor accessory protein 1)
- Nedd8 (neural precursor cell expressed, developmentally down-regulated gene 8)
- Kansl1 (KAT8 regulatory NSL complex subunit 1)
- Ppp1r21 (protein phosphatase 1, regulatory subunit 21)
- Ptpn4 (protein tyrosine phosphatase, non-receptor type 4)
- Rab21 (RAB21, member RAS oncogene family)
- Ccn1 (cellular communication network factor 1)
- Thap12 (THAP domain containing 12)
- Dlat (dihydrolipoamide S-acetyltransferase)
- Terf2ip (telomeric repeat binding factor 2, interacting protein)
- Map1b (microtubule-associated protein 1B)
- Cacna2d1 (calcium channel, voltage-dependent, alpha2/delta subunit 1)
- Pde4dip (phosphodiesterase 4D interacting protein (myomegalin))
- Prep (prolyl endopeptidase)
- Efr3a (EFR3 homolog A)
- Srcap (Snf2-related CREBBP activator protein)
- Rbm26 (RNA binding motif protein 26)
- Osbpl8 (oxysterol binding protein-like 8)
- Pikfyve (phosphoinositide kinase, FYVE type zinc finger containing)
- Vim (vimentin)
- Ecpas (Ecm29 proteasome adaptor and scaffold)
- Hspg2 (perlecan (heparan sulfate proteoglycan 2))
- Sptb (spectrin beta, erythrocytic)
- Ubr3 (ubiquitin protein ligase E3 component n-recognin 3)
- Slc35f5 (solute carrier family 35, member F5)
- Chsy1 (chondroitin sulfate synthase 1)
- Cnnm4 (cyclin M4)
- Dst (dystonin)
- Fat1 (FAT atypical cadherin 1)
- Leng8 (leukocyte receptor cluster (LRC) member 8)
- Rsbn1l (round spermatid basic protein 1-like)
- Kmt5b (lysine methyltransferase 5B)
- Tnpo1 (transportin 1)
- Otud1 (OTU domain containing 1)
- Ghr (growth hormone receptor)
- Apbb2 (amyloid beta precursor protein binding family B member 2)
- Col12a1 (collagen, type XII, alpha 1)
- Snx6 (sorting nexin 6)
- Errfi1 (ERBB receptor feedback inhibitor 1)
- Nxf1 (nuclear RNA export factor 1)
- Actg2 (actin, gamma 2, smooth muscle, enteric)
- Igsf3 (immunoglobulin superfamily, member 3)
- Ppp2r2d (protein phosphatase 2, regulatory subunit B, delta)
- Ets1 (Ets proto-oncogene 1, transcription factor)
- Sel1l (sel-1 suppressor of lin-12-like (C. elegans))
- Lmbrd2 (LMBR1 domain containing 2)
- Ppfibp1 (PTPRF interacting protein, binding protein 1 (liprin beta 1))
- Cebpd (CCAAT/enhancer binding protein delta)
- Lclat1 (lysocardiolipin acyltransferase 1)
- Btbd9 (BTB domain containing 9)
- Helz (helicase with zinc finger domain)
- Uty (ubiquitously transcribed tetratricopeptide repeat containing, Y-linked)
- Porcn (porcupine O-acyltransferase)
- Csnk1a1 (casein kinase 1, alpha 1)
- Mtdh (metadherin)
